MP:0002607 decreased basophil cell number
Mus musculus, Enrichr library MGI Mammalian Phenotype 2017

Set type: genes associated with a phenotype

Genes (16):
- Bmal1 (basic helix-loop-helix ARNT like 1)
- Cpa3 (carboxypeptidase A3, mast cell)
- Dtl (denticleless E3 ubiquitin protein ligase)
- Galnt1 (polypeptide N-acetylgalactosaminyltransferase 1)
- Il21r (interleukin 21 receptor)
- Il4 (interleukin 4)
- Kiss1r (KISS1 receptor)
- Kit (Kit proto-oncogene receptor tyrosine kinase)
- Mcpt8 (mast cell protease 8)
- Mpzl1 (myelin protein zero-like 1)
- Negr1 (neuronal growth regulator 1)
- Pmm2 (phosphomannomutase 2)
- Ptgdr (prostaglandin D receptor)
- Rfx6 (regulatory factor X, 6)
- Tbk1 (TANK-binding kinase 1)
- Uhrf2 (ubiquitin-like, containing PHD and RING finger domains 2)
